# capillary loop renal corpuscle

Organism: Mus musculus
Source: Alliance of Genome Resources curated wild-type expression
Aspect: anatomical structure

Genes expressed here (135):
- Cd24a (CD24a antigen): (TS23, RNA in situ)
- Pax8 (paired box 8): (TS23, RNA in situ)
- Podxl2 (podocalyxin-like 2): (TS27, immunohistochemistry) PMID:27542690
- Clic5 (chloride intracellular channel 5): (TS23, RNA in situ)
- Ptn (pleiotrophin): (TS23, RNA in situ)
- Egr1 (early growth response 1): (TS23, RNA in situ)
- Eral1 (Era like 12S mitochondrial rRNA chaperone 1): (TS23, RNA in situ)
- Id3 (inhibitor of DNA binding 3): (TS23, RNA in situ)
- Csnk1a1 (casein kinase 1, alpha 1): (TS26, RNA in situ)
- Vim (vimentin): (TS26, RNA in situ)
- Cxcl12 (C-X-C motif chemokine ligand 12): (TS26, RNA in situ)
- Kremen1 (kringle containing transmembrane protein 1): (TS26, RNA in situ)
- Esrra (estrogen related receptor, alpha): (TS23, RNA in situ)
- App (amyloid beta precursor protein): (TS26, RNA in situ)
- Prodh2 (proline dehydrogenase (oxidase) 2): (TS26, RNA in situ)
- Ltbp1 (latent transforming growth factor beta binding protein 1): (TS23, RNA in situ)
- Slco2a1 (solute carrier organic anion transporter family, member 2a1): (TS23, RNA in situ)
- Ren1 (renin 1 structural): (TS26, RNA in situ) PMID:16498405
- Trib2 (tribbles pseudokinase 2): (TS26, RNA in situ)
- Capg (capping actin protein, gelsolin like): (TS23, RNA in situ)
- Eci2 (enoyl-Coenzyme A delta isomerase 2): (TS26, RNA in situ)
- Sox18 (SRY (sex determining region Y)-box 18): (TS23, RNA in situ); (TS27, RNA in situ)
- Efnb1 (ephrin B1): (TS26, RNA in situ)
- Gpc3 (glypican 3): (TS23, RNA in situ)
- P3h2 (prolyl 3-hydroxylase 2): (TS26, RNA in situ)
- Niban1 (niban apoptosis regulator 1): (TS23, RNA in situ)
- Podxl (podocalyxin-like): (TS27, immunohistochemistry) PMID:27542690; (TS26, RNA in situ)
- Tgfb2 (transforming growth factor, beta 2): (TS23, RNA in situ)
- Rora (RAR-related orphan receptor alpha): (TS26, RNA in situ)
- Nphs1 (nephrosis 1, nephrin): (TS26, RNA in situ)
- Dzip1 (DAZ interacting protein 1): (TS23, RNA in situ)
- Stard4 (StAR related lipid transfer domain containing 4): (TS23, RNA in situ)
- Akr1b7 (aldo-keto reductase family 1, member B7): (TS26, RNA in situ) PMID:16498405
- Wt1 (WT1 transcription factor): (TS22, immunohistochemistry) PMID:35178390; (TS24, immunohistochemistry) PMID:26726844; 4 more
- Arhgdia (Rho GDP dissociation inhibitor alpha): (TS24, immunohistochemistry) PMID:26726844
- Tsc22d1 (TSC22 domain family, member 1): (TS26, RNA in situ)
- Tjp1 (tight junction protein 1): (TS26, RNA in situ)
- Col5a2 (collagen, type V, alpha 2): (TS23, RNA in situ)
- Sparc (secreted acidic cysteine rich glycoprotein): (TS23, RNA in situ)
- Sema5a (sema domain, seven thrombospondin repeats (type 1 and type 1-like), transmembrane domain (TM) and short cytoplasmic domain, (semaphorin) 5A): (TS23, RNA in situ)
- Ptch1 (patched 1): (TS27, RNA in situ)
- Dpf3 (double PHD fingers 3): (TS23, RNA in situ)
- Nid2 (nidogen 2): (TS23, RNA in situ)
- Optn (optineurin): (TS26, RNA in situ)
- Elavl1 (ELAV like RNA binding protein 1): (TS23, RNA in situ)
- Nebl (nebulette): (TS23, RNA in situ)
- Eya4 (EYA transcriptional coactivator and phosphatase 4): (TS23, RNA in situ)
- Npy (neuropeptide Y): (TS27, RNA in situ)
- Zeb1 (zinc finger E-box binding homeobox 1): (TS23, RNA in situ)
- Slit2 (slit guidance ligand 2): (TS26, RNA in situ)
- Cldn1 (claudin 1): (TS26, RNA in situ)
- Arhgap24 (Rho GTPase activating protein 24): (TS26, RNA in situ)
- Nes (nestin): (TS26, RNA in situ)
- Tgfb1i1 (transforming growth factor beta 1 induced transcript 1): (TS23, RNA in situ)
- Ccnd1 (cyclin D1): (TS28, immunohistochemistry) PMID:21963425
- Tmod3 (tropomodulin 3): (TS26, RNA in situ)
- Rgs5 (regulator of G-protein signaling 5): (TS23, RNA in situ)
- 9230104K21Rik (RIKEN cDNA 9230104K21 gene): (TS23, RNA in situ)
- Gprc5c (G protein-coupled receptor, family C, group 5, member C): (TS26, RNA in situ)
- Cdh4 (cadherin 4): (TS27, RNA in situ); (TS23, RNA in situ); 1 more
- Tle4 (transducin-like enhancer of split 4): (TS26, RNA in situ)
- Khsrp (KH-type splicing regulatory protein): (TS23, RNA in situ)
- Nphs2 (nephrosis 2, podocin): (TS26, RNA in situ)
- Csrp1 (cysteine and glycine-rich protein 1): (TS23, RNA in situ)
- Calm2 (calmodulin 2): (TS26, RNA in situ)
- Dkk2 (dickkopf WNT signaling pathway inhibitor 2): (TS26, RNA in situ)
- Adamts1 (ADAM metallopeptidase with thrombospondin type 1 motif 1): (TS26, RNA in situ)
- Bcl6b (B cell CLL/lymphoma 6, member B): (TS23, RNA in situ)
- Emilin1 (elastin microfibril interfacer 1): (TS23, RNA in situ)
- Vegfa (vascular endothelial growth factor A): (TS26, RNA in situ)
- Cdkn1c (cyclin dependent kinase inhibitor 1C): (TS26, RNA in situ)
- Actc1 (actin, alpha, cardiac muscle 1): (TS26, RNA in situ)
- Stc2 (stanniocalcin 2): (TS23, RNA in situ)
- Fyn (Fyn proto-oncogene, Src family tyrosine kinase): (TS26, RNA in situ)
- Vcan (versican): (TS23, RNA in situ)
- Cd2ap (CD2-associated protein): (TS26, RNA in situ)
- Pgf (placental growth factor): (TS23, RNA in situ)
- Susd2 (sushi domain containing 2): (TS23, RNA in situ)
- Hopx (HOP homeobox): (TS23, RNA in situ)
- Trp53bp2 (transformation related protein 53 binding protein 2): (TS26, RNA in situ)
- Col18a1 (collagen, type XVIII, alpha 1): (TS23, RNA in situ)
- Lrrn2 (leucine rich repeat protein 2, neuronal): (TS26, RNA in situ)
- Lmo7 (LIM domain only 7): (TS26, RNA in situ) PMID:16498405
- Lamc1 (laminin, gamma 1): (TS26, RNA in situ)
- Kank1 (KN motif and ankyrin repeat domains 1): (TS26, RNA in situ)
- Cdc14a (CDC14 cell division cycle 14A): (TS26, RNA in situ)
- Tes (testin LIM domain protein): (TS23, RNA in situ)
- Gsn (gelsolin): (TS26, RNA in situ)
- Inpp4a (inositol polyphosphate-4-phosphatase, type I): (TS26, RNA in situ)
- Heyl (hairy/enhancer-of-split related with YRPW motif-like): (TS23, RNA in situ)
- Itga3 (integrin alpha 3): (TS26, RNA in situ)
- Slc31a2 (solute carrier family 31, member 2): (TS26, RNA in situ)
- Gas1 (growth arrest specific 1): (TS26, RNA in situ)
- Aqp1 (aquaporin 1): (TS23, immunohistochemistry)
- Chrnb2 (cholinergic receptor nicotinic beta 2 subunit): (TS26, RNA in situ)
- Hapln1 (hyaluronan and proteoglycan link protein 1): (TS23, RNA in situ)
- Synpo (synaptopodin): (TS23, RNA in situ)
- Sox7 (SRY (sex determining region Y)-box 7): (TS23, RNA in situ)
- Gpr176 (G protein-coupled receptor 176): (TS23, RNA in situ)
- Cd55b (CD55 molecule, decay accelerating factor for complement B): (TS26, RNA in situ)
- Adcy1 (adenylate cyclase 1): (TS26, RNA in situ)
- Sgip1 (SH3-domain GRB2-like (endophilin) interacting protein 1): (TS23, RNA in situ)
- Slc32a1 (solute carrier family 32 (GABA vesicular transporter), member 1): (TS23, RNA in situ)
- Slc12a2 (solute carrier family 12, member 2): (TS26, RNA in situ)
- Tpm2 (tropomyosin 2, beta): (TS23, RNA in situ)
- Baz2a (bromodomain adjacent to zinc finger domain, 2A): (TS23, RNA in situ)
- Dusp6 (dual specificity phosphatase 6): (TS23, RNA in situ)
- Efnb2 (ephrin B2): (TS24, knock-in reporter) PMID:11729236; (TS27, knock-in reporter) PMID:11729236
- Sncaip (synuclein, alpha interacting protein (synphilin)): (TS23, RNA in situ)
- Lama5 (laminin, alpha 5): (TS26, RNA in situ)
- Ano1 (anoctamin 1, calcium activated chloride channel): (TS23, RNA in situ)
- Tcf21 (transcription factor 21): (TS23, RNA in situ)
- Igfbp5 (insulin-like growth factor binding protein 5): (TS26, RNA in situ) PMID:16498405
- Ptpro (protein tyrosine phosphatase receptor type O): (TS23, RNA in situ)
- Gpd1 (glycerol-3-phosphate dehydrogenase 1 (soluble)): (TS23, RNA in situ)
- Adamts5 (ADAM metallopeptidase with thrombospondin type 1 motif 5): (TS23, RNA in situ)
- C1qbp (complement component 1, q subcomponent binding protein): (TS23, RNA in situ)
- Mapt (microtubule-associated protein tau): (TS26, RNA in situ)
- Edaradd (EDAR associated via death domain): (TS23, RNA in situ)
- Stac2 (SH3 and cysteine rich domain 2): (TS26, RNA in situ)
- Rhpn1 (rhophilin, Rho GTPase binding protein 1): (TS23, RNA in situ)
- Pgrmc1 (progesterone receptor membrane component 1): (TS26, RNA in situ)
- Lgals1 (lectin, galactose binding, soluble 1): (TS23, RNA in situ)
- Gpsm3 (G-protein signalling modulator 3 (AGS3-like, C. elegans)): (TS23, RNA in situ)
- Reln (reelin): (TS23, RNA in situ)
- Fhl2 (four and a half LIM domains 2): (TS23, RNA in situ)
- Col4a5 (collagen, type IV, alpha 5): (TS23, RNA in situ)
- Sall1 (spalt like transcription factor 1): (TS23, RNA in situ)
- Rac1 (Rac family small GTPase 1): (TS24, immunohistochemistry) PMID:26726844
- Osr2 (odd-skipped related 2): (TS23, RNA in situ)
- Svopl (SV2 related protein homolog (rat)-like): (TS23, RNA in situ)
- Npnt (nephronectin): (TS23, RNA in situ)
- Krt7 (keratin 7): (TS26, RNA in situ)
- Cyp1b1 (cytochrome P450, family 1, subfamily b, polypeptide 1): (TS23, RNA in situ)
- Magi2 (membrane associated guanylate kinase, WW and PDZ domain containing 2): (TS23, RNA in situ)

Further genes annotated to more specific terms (37):
- Abr (active BCR-related gene)
- Arl5a (ADP-ribosylation factor-like 5A)
- Ccdc198 (coiled-coil domain containing 198)
- Cdkn1b (cyclin dependent kinase inhibitor 1B)
- Cited2 (Cbp/p300-interacting transactivator, with Glu/Asp-rich carboxy-terminal domain, 2)
- Col16a1 (collagen, type XVI, alpha 1)
- Cpt1c (carnitine palmitoyltransferase 1c)
- Crip2 (cysteine rich protein 2)
- Cspg4 (chondroitin sulfate proteoglycan 4)
- Dcdc2a (doublecortin domain containing 2a)
- Des (desmin)
- Emcn (endomucin)
- Epas1 (endothelial PAS domain protein 1)
- Fgfr1 (fibroblast growth factor receptor 1)
- Fhod1 (formin homology 2 domain containing 1)
- Foxc2 (forkhead box C2)
- Gsx1 (GS homeobox 1)
- Hmgn1 (high mobility group nucleosomal binding domain 1)
- Itgb5 (integrin beta 5)
- Lef1 (lymphoid enhancer binding factor 1)
- Lrrk2 (leucine-rich repeat kinase 2)
- Lyve1 (lymphatic vessel endothelial hyaluronan receptor 1)
- Mafb (MAF bZIP transcription factor B)
- Mpp3 (membrane protein, palmitoylated 3 (MAGUK p55 subfamily member 3))
- Mtcl1 (microtubule crosslinking factor 1)
- Pcp4 (Purkinje cell protein 4)
- Pdgfrb (platelet derived growth factor receptor, beta polypeptide)
- Pecam1 (platelet/endothelial cell adhesion molecule 1)
- Pi15 (peptidase inhibitor 15)
- Plat (plasminogen activator, tissue)
- Plekha5 (pleckstrin homology domain containing A5)
- Rela (Rela proto-oncogene, NFKB subunit)
- Retreg1 (reticulophagy regulator 1)
- Sema3g (sema domain, immunoglobulin domain (Ig), short basic domain, secreted, (semaphorin) 3G)
- Sfrp2 (secreted frizzled-related protein 2)
- Vangl2 (VANGL planar cell polarity 2)
- Zbtb7a (zinc finger and BTB domain containing 7a)

Identifier: EMAPA:27770
Parent terms: part of metanephros; part of renal cortex; part of early nephron; part of developing capillary loop stage nephron group; part of late tubule
Child terms with annotated genes: visceral epithelium of capillary loop renal corpuscle (102); parietal epithelium of capillary loop renal corpuscle (24); associated interstitium of capillary loop renal corpuscle (9); presumptive mesangium of capillary loop renal corpuscle (29); presumptive endothelium of capillary loop renal corpuscle (21)
